Set: TG(22:5(4Z,7Z,10Z,13Z,16Z)/22:6(4Z,7Z,10Z,13Z,16Z,19Z)/20:4(8Z,11Z,14Z,17Z))
Species: Homo sapiens
Database: Harmonizome dataset HMDB Metabolites of Enzymes
Link: http://www.hmdb.ca/metabolites/HMDB55136
Set type: metabolite
Association: protein-metabolite associations by manual literature curation
Measurement: association by literature curation

Genes (34):
LIPE, MGLL, MOGAT3, PLB1, APOB, CD36, PNLIPRP2, LIPG, PNLIPRP1, DGAT2, MOGAT2, APOA1, APOE, APOA5, CPT1B, LPL, LIPA, LIPF, CETP, PNPLA3, PNPLA4, LIPC, MTTP, CPT1A, PNLIP,
CES1, DGAT1, MOGAT1, APOA4, CPT2, CEL, P4HB, APOC3, SLC27A1
